Set: Human mastadenovirus A E4 ORF1
Species: Homo sapiens
Database: Enrichr library Virus-Host PPI P-HIPSTer 2020
Set type: human proteins that interact, or are predicted to interact, with a virus or viral protein
Resource: http://phipster.org/

Genes (40):
- B2M (beta-2-microglobulin)
- ATP1B1 (ATPase Na+/K+ transporting subunit beta 1)
- NPM1 (nucleophosmin 1)
- SQSTM1 (sequestosome 1)
- YWHAQ (tyrosine 3-monooxygenase/tryptophan 5-monooxygenase activation protein theta)
- ELAVL1 (ELAV like RNA binding protein 1)
- SFN (stratifin)
- CD8A (CD8 subunit alpha)
- YWHAH (tyrosine 3-monooxygenase/tryptophan 5-monooxygenase activation protein eta)
- GRB2 (growth factor receptor bound protein 2)
- APP (amyloid beta precursor protein)
- SUMO2 (small ubiquitin like modifier 2)
- FN1 (fibronectin 1)
- ESR1 (estrogen receptor 1)
- PFAS (phosphoribosylformylglycinamidine synthase)
- BAG3 (BAG cochaperone 3)
- SRC (SRC proto-oncogene, non-receptor tyrosine kinase)
- HNRNPK (heterogeneous nuclear ribonucleoprotein K)
- VCAM1 (vascular cell adhesion molecule 1)
- LILRB1 (leukocyte immunoglobulin like receptor B1)
- DUT (deoxyuridine triphosphatase)
- LILRB2 (leukocyte immunoglobulin like receptor B2)
- UBC (ubiquitin C)
- YWHAB (tyrosine 3-monooxygenase/tryptophan 5-monooxygenase activation protein beta)
- SUMO1 (small ubiquitin like modifier 1)
- ARRB2 (arrestin beta 2)
- HSP90AA1 (heat shock protein 90 alpha family class A member 1)
- EP300 (EP300 lysine acetyltransferase)
- ITGA4 (integrin subunit alpha 4)
- STAT3 (signal transducer and activator of transcription 3)
- YWHAG (tyrosine 3-monooxygenase/tryptophan 5-monooxygenase activation protein gamma)
- EGFR (epidermal growth factor receptor)
- STAT1 (signal transducer and activator of transcription 1)
- ERVK-9 (endogenous retrovirus group K member 9)
- BRCA1 (BRCA1 DNA repair associated)
- HSP90AB1 (heat shock protein 90 alpha family class B member 1)
- KIR3DS1 (killer cell immunoglobulin like receptor, three Ig domains and short cytoplasmic tail 1)
- ARHGEF4 (Rho guanine nucleotide exchange factor 4)
- YWHAZ (tyrosine 3-monooxygenase/tryptophan 5-monooxygenase activation protein zeta)
- YWHAE (tyrosine 3-monooxygenase/tryptophan 5-monooxygenase activation protein epsilon)
